Phenotype: Underdeveloped nasal alae
Species: Homo sapiens
Database: Human Phenotype Ontology gene annotations
Description: Thinned, deficient, or excessively arched ala nasi.
Identifier: HP:0000430
Synonyms: Ala nasi, underdeveloped; Alar cartilage hypoplasia; Decreased size of nasal alae; Hypoplastic alae nasae; Hypoplastic alae nasi; Hypoplastic alar cartilage
Parent terms: is a Abnormal morphology of the nasal alae; is a Aplasia/Hypoplasia involving the nose

Genes with this phenotype in their diseases (114):
- AFG2A (AAA ATPase AFG2A): Microcephaly-intellectual disability-sensorineural hearing loss-epilepsy-abnormal muscle tone syndrome (ORPHA:457351, occasional)
- AHDC1 (AT-hook DNA binding motif containing 1): AHDC1-related intellectual disability - obstructive sleep apnea - mild dysmorphism syndrome (OMIM:615829, 3/7)
- ALG9 (ALG9 alpha-1,2-mannosyltransferase): Gillessen-Kaesbach-Nishimura syndrome (OMIM:263210, 19/19); ALG9-CDG (ORPHA:79328, occasional)
- ALX1 (ALX homeobox 1): frontonasal dysplasia - severe microphthalmia - severe facial clefting syndrome (OMIM:613456); Frontonasal dysplasia-severe microphthalmia-severe facial clefting syndrome (ORPHA:306542, frequent)
- ALX4 (ALX homeobox 4): Potocki-Shaffer syndrome (ORPHA:52022, very frequent); Frontonasal dysplasia-alopecia-genital anomalies syndrome (ORPHA:228390, very frequent)
- ANKRD11 (ankyrin repeat domain 11): KBG syndrome (ORPHA:2332, frequent); KBG syndrome (OMIM:148050)
- ASXL3 (ASXL transcriptional regulator 3): Bainbridge-Ropers syndrome (OMIM:615485, 2/5); Bainbridge-Ropers syndrome (ORPHA:352577, occasional)
- ATP6V1B2 (ATPase H+ transporting V1 subunit B2): Zimmermann-Laband syndrome 2 (OMIM:616455, 1/2)
- BCR (BCR activator of RhoGEF and GTPase): Distal 22q11.2 microdeletion syndrome (ORPHA:261330, frequent)
- BICRA (BRD4 interacting chromatin remodeling complex associated protein): Coffin-Siris syndrome 12 (OMIM:619325, 2/12)
- BRCA1 (BRCA1 DNA repair associated): Fanconi anemia, complementation group S (OMIM:617883, 1/1)
- CHD6 (chromodomain helicase DNA binding protein 6): Hallermann-Streiff syndrome (ORPHA:2108, frequent)
- CKAP2L (cytoskeleton associated protein 2L): Filippi syndrome (ORPHA:3255, very frequent); Filippi syndrome (OMIM:272440)
- CLP1 (cleavage factor polyribonucleotide kinase subunit 1): Pontocerebellar hypoplasia type 10 (ORPHA:411493, frequent); pontocerebellar hypoplasia type 10 (OMIM:615803, 2/2)
- COL3A1 (collagen type III alpha 1 chain): polymicrogyria with or without vascular-type Ehlers-Danlos syndrome (OMIM:618343, 1/1)
- CPAP (centrosome assembly and centriole elongation protein): Seckel syndrome 4 (OMIM:613676, 2/2)
- CREBBP (CREB binding lysine acetyltransferase): Menke-Hennekam syndrome 1 (OMIM:618332, 3/24)
- CRKL (CRK like proto-oncogene, adaptor protein): Distal 22q11.2 microdeletion syndrome (ORPHA:261330, frequent)
- CTNNB1 (catenin beta 1): Intellectual disability-eye abnormalities-microcephaly-peripheral spasticity syndrome (ORPHA:404473, occasional)
- CWC27 (CWC27 spliceosome associated cyclophilin): metaphyseal chondrodysplasia-retinitis pigmentosa syndrome (OMIM:250410, 8/10); Brachydactyly-short stature-retinitis pigmentosa syndrome (ORPHA:166035, occasional)
- DDB1 (damage specific DNA binding protein 1): White-Kernohan syndrome (OMIM:619426, 2/8)
- DDR2 (discoidin domain receptor tyrosine kinase 2): warburg-cinotti syndrome (OMIM:618175, 3/6)
- DGCR2 (DiGeorge syndrome critical region gene 2): velocardiofacial syndrome (OMIM:192430)
- DGCR6 (DiGeorge syndrome critical region gene 6): velocardiofacial syndrome (OMIM:192430)
- DGCR8 (DGCR8 microprocessor complex subunit): velocardiofacial syndrome (OMIM:192430)
- DYRK1A (dual specificity tyrosine phosphorylation regulated kinase 1A): DYRK1A-related intellectual disability syndrome due to 21q22.13q22.2 microdeletion (ORPHA:268261, occasional)
- EDA (ectodysplasin A): X-linked hypohidrotic ectodermal dysplasia (OMIM:305100)
- EDEM3 (ER degradation enhancing alpha-mannosidase like protein 3): congenital disorder of glycosylation, type 2v (OMIM:619493, 9/12)
- EDN3 (endothelin 3): Waardenburg-Shah syndrome (ORPHA:897, frequent)
- EDNRB (endothelin receptor type B): Waardenburg-Shah syndrome (ORPHA:897, frequent)
- EIF5A (eukaryotic translation initiation factor 5A): Faundes-Banka syndrome (OMIM:619376, 1/7)
- ESCO2 (establishment of sister chromatid cohesion N-acetyltransferase 2): Roberts syndrome (ORPHA:3103, very frequent); Roberts-SC phocomelia syndrome (OMIM:268300, 6/6)
- ESS2 (ess-2 spliceosome associated protein): velocardiofacial syndrome (OMIM:192430)
- EXT2 (exostosin glycosyltransferase 2): Potocki-Shaffer syndrome (ORPHA:52022, very frequent)
- FGF3 (fibroblast growth factor 3): Deafness with labyrinthine aplasia, microtia, and microdontia (ORPHA:90024, frequent)
- FLNA (filamin A): Melnick-Needles syndrome (OMIM:309350, 1/1)
- FLNB (filamin B): Boomerang dysplasia (OMIM:112310)
- FRAS1 (Fraser extracellular matrix complex subunit 1): Fraser syndrome (ORPHA:2052, occasional); Fraser syndrome 1 (OMIM:219000)
- FREM2 (FRAS1 related extracellular matrix 2): Fraser syndrome (ORPHA:2052, occasional); Fraser syndrome 2 (OMIM:617666, 1/4)
- GJA1 (gap junction protein alpha 1): Oculodentodigital dysplasia (ORPHA:2710, very frequent); oculodentodigital dysplasia (OMIM:164200); oculodentodigital dysplasia, autosomal recessive (OMIM:257850, 2/2)
- GMNN (geminin DNA replication inhibitor): Meier-Gorlin syndrome 6 (OMIM:616835, 3/3)
- GRIP1 (glutamate receptor interacting protein 1): Fraser syndrome (ORPHA:2052, occasional)
- H3-3A (H3.3 histone A): Bryant-Li-Bhoj neurodevelopmental syndrome 1 (OMIM:619720, 2/33)
- HDAC4 (histone deacetylase 4): 2q37 microdeletion syndrome (ORPHA:1001, frequent)
- HNRNPH2 (heterogeneous nuclear ribonucleoprotein H2): intellectual developmental disorder, X-linked, syndromic, Bain type (OMIM:300986, 3/6)
- HNRNPK (heterogeneous nuclear ribonucleoprotein K): Neurodevelopmental disorder-craniofacial dysmorphism-cardiac defect-skeletal anomalies syndrome due to a point mutation (ORPHA:453504, occasional); Au-Kline syndrome (OMIM:616580, 1/2); Neurodevelopmental disorder-craniofacial dysmorphism-cardiac defect-skeletal anomalies syndrome due to 9q21.3 microdeletion (ORPHA:352665, occasional)
- IARS2 (isoleucyl-tRNA synthetase 2, mitochondrial): cataract-growth hormone deficiency-sensory neuropathy-sensorineural hearing loss-skeletal dysplasia syndrome (OMIM:616007, 1/1)
- KCNJ6 (potassium inwardly rectifying channel subfamily J member 6): Keppen-Lubinsky syndrome (ORPHA:435628, frequent); Keppen-Lubinsky syndrome (OMIM:614098, 1/3)
- KDM6A (lysine demethylase 6A): Kabuki syndrome 1 (OMIM:147920, 4/6)
- KMT2D (lysine methyltransferase 2D): choanal atresia-athelia-hypothyroidism-delayed puberty-short stature syndrome (OMIM:620186, 1/9); Kabuki syndrome 1 (OMIM:147920, 4/6)
- LMBR1 (limb development membrane protein 1): laurin-Sandrow syndrome (OMIM:135750); Laurin-Sandrow syndrome (ORPHA:2378, frequent)
- LRRC7 (leucine rich repeat containing 7): autosomal dominant intellectual developmental disorder 77 (OMIM:621415, 2/2)
- MADD (MAP kinase activating death domain): neurodevelopmental disorder with dysmorphic facies, impaired speech, and hypotonia (OMIM:619005, 1/9)
- MAPK1 (mitogen-activated protein kinase 1): Distal 22q11.2 microdeletion syndrome (ORPHA:261330, frequent)
- MDGA2 (MAM domain containing glycosylphosphatidylinositol anchor 2): developmental and epileptic encephalopathy 122 (OMIM:621608, 2/8)
- MED16 (mediator complex subunit 16): Guillouet-Gordon syndrome (OMIM:621220, 4/21)
- MGP (matrix Gla protein): Keutel syndrome (ORPHA:85202, frequent)
- MITF (melanocyte inducing transcription factor): Waardenburg-Shah syndrome (ORPHA:897, frequent); Waardenburg syndrome type 2A (OMIM:193510)
- MTX2 (metaxin 2): mandibuloacral dysplasia progeroid syndrome (OMIM:619127, 2/7)
- MVK (mevalonate kinase): mevalonic aciduria (OMIM:610377, 2/3)
- MYH3 (myosin heavy chain 3): Freeman-Sheldon syndrome (ORPHA:2053, very frequent); Freeman-Sheldon syndrome (OMIM:193700)
- MYMX (myomixer, myoblast fusion factor): Carey-Fineman-Ziter syndrome 2 (OMIM:619941, 2/2)
- MYO18B (myosin XVIIIB): Klippel-Feil anomaly-myopathy-facial dysmorphism syndrome (OMIM:616549, 1/2)
- NAA10 (N-alpha-acetyltransferase 10, NatA catalytic subunit): Ogden syndrome (OMIM:300855); Ogden syndrome (ORPHA:276432, occasional)
- NALCN (sodium leak channel, non-selective): Freeman-Sheldon syndrome (ORPHA:2053, very frequent)
- NEXMIF (neurite extension and migration factor): X-linked intellectual disability, Cantagrel type (OMIM:300912, 2/2)
- NFIX (nuclear factor I X): 19p13.3 microduplication syndrome (ORPHA:447980, occasional)
- NOG (noggin): Stapes Ankylosis with Broad Thumbs and Toes (OMIM:184460, frequent); multiple synostoses syndrome 1 (OMIM:186500)
- NSUN2 (NOP2/Sun RNA methyltransferase 2): intellectual developmental disorder, autosomal recessive 5 (OMIM:611091)
- OFD1 (OFD1 centriole and centriolar satellite protein): orofaciodigital syndrome I (OMIM:311200, 11/16); Orofaciodigital syndrome type 1 (ORPHA:2750, frequent)
- ORC4 (origin recognition complex subunit 4): Meier-Gorlin syndrome 2 (OMIM:613800)
- PAX3 (paired box 3): Waardenburg syndrome type 1 (ORPHA:894, frequent); Waardenburg syndrome type 1 (OMIM:193500)
- PCNT (pericentrin): Microcephalic osteodysplastic primordial dwarfism type II (ORPHA:2637, frequent)
- PHF21A (PHD finger protein 21A): Potocki-Shaffer syndrome (ORPHA:52022, very frequent)
- PIK3R1 (phosphoinositide-3-kinase regulatory subunit 1): SHORT syndrome (OMIM:269880, 9/9)
- PLEC (plectin): epidermolysis bullosa simplex 5C, with pyloric atresia (OMIM:612138, 3/3)
- PORCN (porcupine O-acyltransferase): Focal dermal hypoplasia (ORPHA:2092, frequent)
- PPP1CB (protein phosphatase 1 catalytic subunit beta): Noonan syndrome-like disorder with loose anagen hair 2 (OMIM:617506, 1/8)
- PPP2R3C (protein phosphatase 2 regulatory subunit B''gamma): gonadal dysgenesis, dysmorphic facies, retinal dystrophy, and myopathy (OMIM:618419, 4/4)
- PRPS1 (phosphoribosyl pyrophosphate synthetase 1): X-linked intellectual disability-limb spasticity-retinal dystrophy-arginine vasopressin deficiency (ORPHA:423479, frequent)
- PURA (purine rich element binding protein A): PURA-related severe neonatal hypotonia-seizures-encephalopathy syndrome due to a point mutation (ORPHA:438216, occasional); PURA-related severe neonatal hypotonia-seizures-encephalopathy syndrome due to a point mutation (OMIM:616158, 1/11)
- PYCR1 (pyrroline-5-carboxylate reductase 1): PYCR1-related de Barsy syndrome (OMIM:614438, 1/1)
- RBSN (rabenosyn, RAB effector): Kariminejad neurodevelopmental syndrome (OMIM:620937, 3/3)
- RDH11 (retinol dehydrogenase 11): retinitis pigmentosa-juvenile cataract-short stature-intellectual disability syndrome (OMIM:616108, 3/3); Retinitis pigmentosa-juvenile cataract-short stature-intellectual disability syndrome (ORPHA:436245, very frequent)
- RECQL (RecQ like helicase): RECON progeroid syndrome (OMIM:620370, 1/3)
- RECQL4 (RecQ like helicase 4): Baller-Gerold syndrome (OMIM:218600)
- RIPK4 (receptor interacting serine/threonine kinase 4): Bartsocas-Papas syndrome (ORPHA:1234, frequent); Bartsocas-Papas syndrome 1 (OMIM:263650, 4/4)
- RNU4-2 (RNA, U4 small nuclear 2): neurodevelopmental disorder with hypotonia, brain anomalies, distinctive facies, and absent language (OMIM:620851, 1/49)
- RNU4ATAC (RNA, U4atac small nuclear): Roifman syndrome (ORPHA:353298, frequent); Roifman syndrome (OMIM:616651)
- SCARF2 (scavenger receptor class F member 2): van den Ende-Gupta syndrome (OMIM:600920); Van den Ende-Gupta syndrome (ORPHA:2460, occasional)
- SCNM1 (sodium channel modifier 1): orofaciodigital syndrome 19 (OMIM:620107, 1/4)
- SIN3A (SIN3 transcription regulator family member A): chromosome 15q24 deletion syndrome (OMIM:613406)
- SLC26A2 (solute carrier family 26 member 2): Diastrophic dysplasia (ORPHA:628, frequent)
- SLC37A4 (solute carrier family 37 member 4): congenital disorder of glycosylation, type IIw (OMIM:619525, 1/1)
- SMARCA2 (SWI/SNF related BAF chromatin remodeling complex subunit ATPase 2): blepharophimosis-impaired intellectual development syndrome (OMIM:619293, 7/14)
- SOX10 (SRY-box transcription factor 10): Waardenburg-Shah syndrome (ORPHA:897, frequent); Peripheral demyelinating neuropathy-central dysmyelinating leukodystrophy-Waardenburg syndrome-Hirschsprung disease (ORPHA:163746, frequent)
- SOX11 (SRY-box transcription factor 11): intellectual developmental disorder with microcephaly and with or without ocular malformations or hypogonadotropic hypogonadism (OMIM:615866, 1/2)
- SRCAP (Snf2 related CREBBP activator protein): Floating-Harbor syndrome (OMIM:136140, 1/1)
- TAF4 (TATA-box binding protein associated factor 4): intellectual developmental disorder, autosomal dominant 73 (OMIM:620450, 1/1)
- TAF6 (TATA-box binding protein associated factor 6): Alazami-Yuan syndrome (OMIM:617126)
- TBX1 (T-box transcription factor 1): velocardiofacial syndrome (OMIM:192430)
- TMLHE (trimethyllysine hydroxylase, epsilon): epsilon-trimethyllysine hydroxylase deficiency (OMIM:300872, 1/2)
- TOP2B (DNA topoisomerase II beta): B-cell immunodeficiency, distal limb anomalies, and urogenital malformations (OMIM:609296, 6/7)
- TP63 (tumor protein p63): Rapp-Hodgkin syndrome (OMIM:129400)
- TRIO (trio Rho guanine nucleotide exchange factor): intellectual developmental disorder, autosomal dominant 63, with macrocephaly (OMIM:618825, 1/7)
- TRPS1 (transcriptional repressor GATA binding 1): trichorhinophalangeal syndrome, type III (OMIM:190351)
- TSHZ3 (teashirt zinc finger homeobox 3): 19q13.11 microdeletion syndrome (ORPHA:217346, frequent)
- TWIST1 (twist family bHLH transcription factor 1): Sweeney-Cox syndrome (OMIM:617746, 1/2)
- TWIST2 (twist family bHLH transcription factor 2): Barber-Say syndrome (OMIM:209885, 1/12); Ablepharon macrostomia syndrome (ORPHA:920, very frequent)
- TXNL4A (thioredoxin like 4A): choanal atresia-hearing loss-cardiac defects-craniofacial dysmorphism syndrome (OMIM:608572)
- UBE2A (ubiquitin conjugating enzyme E2 A): X-linked intellectual disability, Nascimento type (ORPHA:163956, occasional)
- UBR1 (ubiquitin protein ligase E3 component n-recognin 1): Johanson-Blizzard syndrome (OMIM:243800); Johanson-Blizzard syndrome (ORPHA:2315, very frequent)
- UNC13A (unc-13 homolog A): intellectual developmental disorder with seizures and dysmorphic facies (OMIM:621457, 1/1)
- USB1 (U6 snRNA biogenesis phosphodiesterase 1): poikiloderma with neutropenia (OMIM:604173, 1/3)

Genes in whose patients this phenotype was looked for and not seen (1):
- ZRSR2 (zinc finger CCCH-type, RNA binding motif and serine/arginine rich 2): orofaciodigital syndrome 21 (OMIM:301132, 0/6)
